Set: KLF2
Organism: Homo sapiens
Source: Harmonizome dataset ChEA Transcription Factor Targets
Set type: transcription factor
Association: target gene-transcription factor associations from low-throughput or high-throughput transcription factor functional studies
Measurement: association by data aggregation
Kruppel-like factor 2. Kruppel-like factors (KLFs) are a family of broadly expressed zinc finger transcription factors. KLF2 regulates T-cell trafficking by promoting expression of the lipid-binding receptor S1P1 (S1PR1; MIM 601974) and the selectin CD62L (SELL; MIM 153240) (summary by Weinreich et al., 2009 [PubMed 19592277]).[supplied by OMIM, Feb 2011] (NCBI Entrez Gene Database, 10365)
Link: http://www.ncbi.nlm.nih.gov/gene/10365

Genes (98):
AP1M1, AP5M1, ARL8B, ASCL1, ATG4C, ATG5, ATOH1, BHLHE40, BMP4, BMP7, BNIP3, CD83, CDKN1A, CNIH1, CSNK2A1, CYLD, DENND2A, DLGAP1, DMRT1, DNAJC19, DNMT3A, DPPA3, DPYSL4, DTNB, FOS,
FOXD3, FOXJ2, GATA2, GJB1, GPR101, GSC, GSX2, HOOK2, HOXB13, HOXB4, HOXB5, HOXB9, HOXC6, HOXC8, JARID2, JUNB, KANK1, KDM5B, KLF2, KLF4, KLF9, LEFTY1, LEFTY2, MFSD2A, MKRN1,
MSRA, MYCL, NANOG, NOTCH3, NRP2, NXNL2, OTX2, PAWR, PDGFRA, PGS1, PHC1, PLA2G1B, PPP1R12A, PRDM1, PXN, PYCR2, RABIF, RAD23B, RAD51C, RPN1, RPS6KA1, RRP1B, RYBP, S1PR3, SALL1,
SERPINA3, SIX1, SIX4, SLC2A3, SMARCAD1, SNAI1, SNCG, SOCS3, SOX18, SOX2, SP1, SP7, STAB2, TCEA2, TCF15, TEX14, TFAP2C, TGIF1, TPT1, TRPM3, UBE2V1, ZIC3, ZMYM3
